Set: GTEx AdiposeTissue 20-29 vs 60-69
Species: Homo sapiens
Database: Harmonizome dataset GTEx Tissue-Specific Aging Signatures
Description: aging signature described by "GTEx [Tissue] [Background Age] vs [Sample Age]" (Genotype Tissue Expression)
Set type: tissue sample
Association: gene-tissue sample associations by differential expression of gene across tissue samples
Measurement: gene expression by RNA-seq

Increased expression (249):
EYA4, PYHIN1, PTCHD4, LMO3, ZMAT3, LNCTAM34A, EDA2R, ACSL6-AS1, LINC00924, MATN1-AS1, SMOC2, TRAT1, CDKN2A, HOXD9, EOMES, ASXL3, TNFRSF14, GDF15, LRRC37B, LRRC1, TRAF5, GAS6, OSBPL7, BEX5, RADX,
SETBP1, ADAM23, ZNF227, DDB2, DPH7, THUMPD2, SPATA18, TJAP1, ABCB5, MIR34AHG, GRAMD2B, ART4, ANKS3, ANKMY1, SH2D1A, DUXAP8, CHMP3-AS1, MARVELD1, KIAA0753, TBX19, ZNF585A, HLA-F-AS1, FRZB, TBX21, LOC339260,
LEPR, BICD1, POU2AF3, GPAA1P2, TBC1D32, MAX, RERG, MSANTD2, CENATAC, MUTYH, BTN2A1, LEAP2, AP4B1, ABCA10, ZNF875, FAM24B, CEP44, EXD3, HOXD8, MCOLN2, PPP1R13L, PDE7B, HNRNPA1L2, ZNF567-DT, ZBTB25,
PLCXD3, ZNF284, CDKN1B, NUGGC, PARP12, XRCC3, TRMT10B, HINFP, CCN2, MEOX2, PRR4, PNISR, LY9, MRGPRF-AS1, TRAPPC2, CELF6, TRIM22, MRNIP, MINDY4, CPEB1, HAGHL, SFI1, PLA2G4B, THAP5, LOC105375166,
C1orf198, LAT, PDE1C, TSC22D1-AS1, RBM5, HSF4, ZNF224, ANKZF1, C12orf76, KIAA1755, METTL17, ULK3, VGLL3, SCN1B, ZNF383, INPP5B, SETD4, FCRL6, LRIG2, NR2F2, ANKRD49, PBX4, ZNF519, NAPB, KCTD13,
EPG5, CXCL9, OVGP1, ZNF483, PCDHB9, GPATCH1, MICU3, ATP10D, GALNT8, ERCC6, UNK, TLE2, SPRY1, C6orf141, SAMD3, HOXD3, NXPE3, IKBKB, HOXD10, ZNF419, RABL2A, CLEC2D, PRSS23, FBXO44, BTN2A2,
LINC01503, LMO7, PLEKHA2, YJU2B, CEP164, PLSCR4, MAPK8IP3, PRKRIP1, NALCN, DYRK2, ZNF506, EBLN3P, CXCR4, KRTCAP3, TTLL3, KIAA1328, ZNF548, MAF, FAM227B, ZNF563, SMAD9, ACTA2-AS1, KANSL3, CPXM2, ALDH1A1,
TVP23C, USP27X-DT, ZNF528-AS1, APOBEC3H, COLCA1, PLEKHA1, FBXL13, FAM193B, IRF3, DLL4, KDM3A, RBM19, FZD1, FCSK, SPOP, ZNF543, KAT2A, TIGD1, DRD4, LINC00839, DICER1-AS1, SAXO4, PDGFA-DT, MAPKAPK5-AS1, ZNF793,
TUBG2, CREBZF, KRABD4, TNS2-AS1, ZBTB18, ZNF226, SPIN4, ZBED5, ZNF251, ZSWIM5, HLA-DPB1, GATD1-DT, ZNF528, PCDHB14, SPECC1, C20orf203, HLA-DPA1, MTF2, ZFP14, AKAP17A, TRAF3IP2-AS1, NKTR, CEP131, POLR2M, GIMAP2,
TLK1, HPS4, ZNF133, MAU2, MED23, SAP25, ADGRG5, SLC6A12-AS1, PCNX2, ANKRD6, SLC60A1, F2R, PCBP4, KLRF1, HES1, KHDC4, MIPOL1, CPLX1, LOC100996583, LOXL1-AS1, LENG8-AS1, SRRM3, ALKBH1, ZNF841

Decreased expression (250):
FGFRL1, TMEM52, F5, ASS1, PEX5, GINS3, ECEL1, GLUD2, HAS2, TUBB6, HCAR2, ADAMTS15, ANKRD53, PXDN, CS, PGD, ZBED3, CSPG4, TUBB4B, FURIN, IRS1, SLC25A3, FNDC4, CDC42EP4, TALDO1,
TMEM164, UQCRFS1, ACSL1, FASN, SLC1A5, DUSP4, EEF2, PGM1, SHMT1, CSPG5, G0S2, TST, RXRA, CHP1, CLDN2, PRDX6, KCTD20, CYB5A, GHR, RAC3, ATP5MC3, TYRO3, PTPN3, TMEM132C, TMEM120A,
TUFM, STK40, LETM1, ALAS1, POR, MGAT3, PPARA, COL4A1, EIF4G1, TKT, JAGN1, APMAP, OGDH, DNAJC14, OPA3, YWHAG, RMDN3, DLST, OXCT1, NRBF2, NSDHL, ZBTB7B, ACAA2, RTL6, MRAP,
NDRG4, CAMK1, HADH, ABCD1, EMC3, FERMT2, ILF2, EIF3A, SDHB, FITM2, GALNT2, MRPL36, GGCX, LUZP1, SLC25A44, NRIP1, DLAT, UAP1, PC, MIEF1, NPR1, AIFM1, MRPS18C, ELOA, MTCO1P12,
KCNE5, AHCYL1, SLC25A33, ELP5, ZDHHC4, HCAR3, TOMM40L, ATP5F1B, AAR2, YWHAE, PDHA1, GRPEL1, PNPLA3, ACO2, ACSS2, DCXR, ECHDC3, SLC25A1, RTN4RL1, STBD1, DPH3, COL4A2, DGAT2, SLC6A8, LDHB,
GYS1, IMPDH1, MOB3A, PPARG, ABHD5, ACO1, CLP1, MIRLET7BHG, PTGR1, IKZF4, TUBG1, UQCRC2, KIAA0232, GCDH, MCCC2, MAIP1, COX5A, CLPTM1, SLC2A4, GSPT1, UQCRHL, YBX1, UMPS, LENG9, PTPRF,
ESYT1, ADIPOQ, CDK16, PGM3, CLUH, GGCT, RASD1, ZBTB42, MSRB1, DBI, KPNB1, TEX261, BDH1, RIPK1, CRK, AKT1, COPS3, MOCOS, PCCA, ANXA1, ETFA, PPP1R1B, SERPINF1, GRAMD4, AMMECR1L,
RPL7L1, TUBA1C, ASPNAT, PLOD2, MRPS17, PCBP1, HADHA, MAPKAPK3, ALDH1L1, PRKACA, RPLP2, ACOT2, AACS, CSTF2T, MTX1, KLHL21, TMBIM1, SRPX, TESK1, SURF4, GPC1, MTCO1P40, SEPHS2, MRPL46, PPM1G,
COPA, BSG, ORMDL3, MRPS11, AOC3, ACTRT3, AP5B1, INSIG1, PIEZO1, DNAH9, RBP4, ST3GAL1, MEST, GUCD1, MRPS2, DEDD, GART, IL17RA, BTD, G6PD, TSPO, AR, IRF2BPL, MTHFD1, FH,
WDR77, TREH, AK2, ETV3, GCSH, UQCRH, RETSAT, FDFT1, RRAGC, HEBP2, TENM3, MRPS22, CDH20, TCP1, GRINA, LPCAT3, GNE, RTN3, TTLL12, EPOP, ABCA1, NCOA4, VDAC2, GPHN, POLDIP2
